hyperekplexia
Rattus norvegicus, Rat Genome Database disease ontology annotations

A nervous system disease characterized by an exaggerated startle response to sudden, unexpected auditory or tactile stimuli and hypertonia.

Identifier: DOID:0060695
Synonyms: congenital stiff man syndrome; exagerrated startle reflex; exaggerated startle reaction; hyperekplexias; Kok disease; startle disease
Parent terms: is a central nervous system disease; is a Muscle Rigidity
Child terms with annotated genes: hyperekplexia 1 (2); hyperekplexia 2 (1); hyperekplexia 3 (1); developmental and epileptic encephalopathy 8 (1); hyperekplexia 4 (1); Stiff-Person syndrome (8)
Evidence codes: ISO sequence orthology; ISS sequence or structural similarity

Genes annotated directly (6):
- Ctnnb1 (catenin beta 1): ISO from ClinVar PMID:10192393
- Ctsd (cathepsin D): ISO from ClinVar
- Glra1 (glycine receptor, alpha 1): ISO from ClinVar PMID:10514101; ISS from MouseDO
- Glrb (glycine receptor, beta): ISO from ClinVar PMID:11929858
- Gphn (gephyrin): ISO from ClinVar PMID:12684523
- Slc6a5 (solute carrier family 6 member 5): ISO from ClinVar PMID:14622583

Further genes annotated to more specific terms (5):
Arhgef9, Hsd17b4, Atad1, Trak1, Lama2
